GO term: aminomuconate-semialdehyde dehydrogenase (NAD+) activity
Species: Xenopus tropicalis
Database: Gene Ontology annotations
Description: Catalysis of the reaction: H2O + NAD+ + 2-aminomuconate semialdehyde = NADH + 2-amino-muconate.
Identifier: GO:0047102
Parent terms: is a aldehyde dehydrogenase (NAD+) activity
Aspect: molecular function
Evidence codes: IEA electronic annotation

Genes annotated directly (1):
- aldh8a1 (aldehyde dehydrogenase 8 family member A1): enables, IEA
